Compound: mirtazapine
Species: Homo sapiens
Database: DSigDB
Evidence: text mining of abstracts

Genes named with it (9):
- DDR2 (discoidin domain receptor tyrosine kinase 2): PMID 20531012, 22529470, 25097290, 22367652, 23363702, 22959683
- P2RY2 (purinergic receptor P2Y2): PMID 22243688, 24264833, 23375959, 23776095, 24192302, 24911443
- MAOB (monoamine oxidase B): PMID 21506078, 21565710, 20712020, 22681169, 21621587, 23015581
- CYP2C8 (cytochrome P450 family 2 subfamily C member 8): PMID 22733239, 22689282, 22926595, 22926595, 24007891, 20432045
- CYGB (cytoglobin): PMID 21652240, 21115002, 22958272, 20218903, 22123153, 22171584
- HTR4 (5-hydroxytryptamine receptor 4): PMID 21273677, 24732188, 21195096, 21195096, 22697313, 23406749
- BDNF-AS (BDNF antisense RNA): PMID 22961097, 19493959, 20920483, 22652058, 20814321, 22883353
- HTT (huntingtin): PMID 22243688, 23796469, 21195096, 24192302, 24192302, 22808019
- MPO (myeloperoxidase): PMID 23279761, 23737712, 23737712, 22032749, 22814013, 24904723
